developmental delay, hypotonia, musculoskeletal defects, and behavioral abnormalities
Homo sapiens, GenCC gene-disease validity submissions

Identifier: MONDO:0859202

Genes (1):
- SRCAP (Snf2 related CREBBP activator protein): definitive (autosomal dominant, Ambry Genetics); strong (autosomal dominant, Labcorp Genetics (formerly Invitae)) PMID:33909990; strong (autosomal dominant, PanelApp Australia) PMID:33909990; strong (autosomal dominant, G2P) PMID:33909990 PMID:34213696
